# Moderate hemophilia B

Organism: Homo sapiens
Source: Orphanet rare diseases and associated genes

A moderately severe form of hemophilia B characterized by factor IX deficiency (biological activity 1-5 IU/dL) leading to abnormal bleeding as a result of minor injuries or following trauma, surgery or tooth extraction. Spontaneous hemorrhages are rare. The condition primarily affects males but may also be observed in female carriers of disease-causing mutations.

Associated genes (1):
- F9 (coagulation factor IX): disease-causing germline mutation(s)

Identifier: ORPHA:169796
Parent terms: is a Hemophilia B
